Organism: Homo sapiens
Source: Enrichr library lncHUB lncRNA Co-Expression
Set type: genes whose expression correlates most with the named gene across public RNA-seq samples
Resource: https://amp.pharm.mssm.edu/lnchub/

Genes (100):
AEBP2, ALG1L1P, ANKEF1, AP1M2, APRT, ARHGAP8, ARHGEF35, ARHGEF5, ARL4D, ATP5MJ, C2orf15, CD9, CDC42BPG, CDC50B, CDK7, CDS1, CHCHD1, CHMP4C, CNKSR1, COQ3, COQ4, COX14, COX16, CRB3, CXADR,
DDX47, DNAJC19, DPY30, EBPL, ELMO3, EMG1, ESRP1, ESRP2, EXOSC1, FAAH2, FAM162A, FHIP1A, GATC, GSTO2, HDAC8, HDHD3, HOMEZ, ILDR1, IRF6, ISCA2, ITFG2, JMJD7, KDF1, KMT5A, LTBR,
MAGOHB, MARVELD2, MIX23, MPZL3, MRPL51, MRPS9, NDUFA9, NHSL3, NUP37, NUP62CL, ORMDL2, OVOL2, PAK6, PAWR, POLR2H, PPP1R13B, PRRG2, PWWP2B, PYM1, RAB25, RAMAC, RHOD, RNF7, RPP25L, RPP38,
SACK1F, SDR42E1, SETD6, SH2D3A, SLC25A39, SPINT1, STAP2, SUDS3, SWI5, SYNJ2BP-COX16, SYTL1, THOC3, TMC4, TMEM134, TMEM41A, TNK1, TSTD1, TVP23C, TXNDC17, UCHL3, UQCC5, UQCC6, YARS2, ZDHHC12, ZNF165

Gene set: GPRC5D-AS1
